# TAOK1 (TAO kinase 1)

Organism: Homo sapiens
Source: KEA3, PhosphoSitePlus 2021 library
Content: substrates from PhosphoSitePlus

Substrates (1):
RND3
